microRNA set: mir-148
Species: Mus musculus
Database: miEAA, miRBase Family precursor

microRNAs (3):
- mmu-mir-148a
- mmu-mir-148b
- mmu-mir-152
